# huh7-ctl-vs-s-20180113

Organism: Homo sapiens
Source: Enrichr library Enrichr Users Contributed Lists 2020
Set type: gene lists contributed by users
Resource: https://maayanlab.cloud/Enrichr

Genes (415):
ACAP2, DUSP6, TRIB3, ZNF518A, SLFN5, SMAD1, PDZD2, CNIH1, RPS29, SPX, RABEP2, NUDT8, NARF, EDA2R, UCP2, ARHGEF37, IFITM3, WDR31, ALDOC, POLR2H, PLSCR3, CITED4, RARRES2, ARL13B, OSBPL8,
IL6ST, S100A10, PET100, FEM1B, KLF6, ZC3H6, KLHDC7B, DHCR7, CFAP97, HSPA13, SF3B5, TNFRSF9, PTTG3P, CHRNA10, CTH, SLC25A1, NUPR1, COBLL1, LTN1, PTMS, NDUFS6, HMOX1, ARHGAP25, ZC3H12C, FGFBP1,
PRDX1, RNF6, TRAM1, EBP, PLAC1, ROMO1, RPS9, SNAI2, BST2, MOCOS, STC2, VEGFA, LYPLA1, GAL, FBL, TACC3, KDM7A, SSNA1, TMEM182, CYP4V2, CLEC2D, ABCA1, NEBL, FRY, DMXL2,
HMGCS1, PNPLA1, IFI27L2, DUSP13B, NSDHL, SCN8A, NPC2, LOX, ALDH3A1, LDLR, ZFR, MFAP3L, TK1, INSIG1, FNDC3A, PSPH, ROR1, ATRX, SEL1L, PCSK9, CPEB4, TRAPPC1, COA3, SORL1, NR1D2,
FDPS, CDKN2AIP, LATS1, ADGRG6, NHS, TMOD3, ANXA3, PHLDA1, RPS28, DDR2, NEDD1, SLC38A1, LSS, RAPGEF2, ZBTB10, ZBTB21, C1QTNF6, HIGD2B, NOL12, NAA38, MRPL20, MAP2, FAM199X, PPP1R14B, LINC01089,
NENF, MYSM1, CXCL3, SLC27A5, PJA2, ATP2B1, KPTN, PTPDC1, DYNC2H1, DDX39A, FBN1, SNX18, TSC22D3, PPP1CA, COMMD4, GEMIN6, NDUFA2, LYSMD3, CHM, ATXN7, DHRS2, HRAS, CCDC91, ERRFI1, ANGPTL4,
CXCL2, FASN, BANF1, PRICKLE4, ZNF365, ASNS, AP1AR, SAC3D1, AKR1C4, LEAP2, PHF19, RNASEH2C, AKNA, IGFBP1, ARL5B, RCBTB1, PSAT1, MVK, NEK1, TNFAIP3, ETFB, ELOVL7, RNF144B, CLIC4, MAL2,
GNA13, RBX1, ANKRD1, MYL6, MRPL23, PLEKHF2, TSEN54, PLEKHA1, HSD17B7, CLDN1, CREBRF, ASAP2, CDCA3, MAP1B, ECSIT, SMDT1, KIDINS220, SOCS6, MBNL2, PSCA, NDUFB2, RAB33B, TPM2, AZIN1, VGLL3,
SHOC2, BCL7C, PCK2, UNC5B, COX7C, KRT33A, AKR1C2, ARHGAP29, N4BP2, ITGA2, VPS13C, IGF2, CEP120, NFE2L3, PIGA, AHSA1, PHF6, IFI27, SNRPD2, STK11IP, TNC, AKR1C3, DMGDH, KLF3, MED13L,
FRMD4B, S100A13, WDR83OS, IFI27L1, ADM2, USP53, RAPH1, CEP85, SNRPB, HTRA3, CCDC167, SPRED1, CARD9, EXOSC4, ALKBH8, MAP3K2, GORAB, VPS13A, FAM135A, IL1A, NCOA2, PDCD1LG2, ALPI, MRPL14, SFN,
TRPM7, AP1M2, HIPK3, LYPLA2, ATAD3C, SELPLG, KDM1B, ZBTB6, PTER, PZP, ATF3, CDK6, ZDBF2, RRM2B, ALPP, GFPT1, MVD, PRKAB2, ACBD3, PTTG2, SEMA3C, MORC4, COX6B1, ANGPT4, EPB41L4B,
APOL6, GLI1, PXK, RPS26P11, MSMO1, GPR160, SERTAD1, CCDC12, XPOT, SPRY4, UQCR10, XK, GPCPD1, UFL1, MT1X, MARCKSL1, KRT17, IPMK, PPP1R15A, CENPW, MROH2A, SENP7, ANK2, TNKS2, TEAD1,
ALPG, SCN4A, POLE4, NRGN, SNCG, ZC2HC1A, PEAR1, SNRNP25, KITLG, SLC4A11, CASP8AP2, ETV1, NEDD9, AMZ1, ZNF692, MYBL1, RAB26, MAP4K3, ZNF292, IFITM2, PIK3C2A, ATOX1, AKAP11, PSMB6, TCF12,
SLC12A3, NDUFA13, ALOX5AP, DENND1B, NDUFS5, FDFT1, P2RX5, AGTPBP1, RASA2, UBE2S, ATAD3A, CYP1A1, SLC25A36, BIRC3, MSRB1, TM7SF2, IL6, CXCL1, PGAP1, AFF4, PHLDB2, AKR1C1, XBP1, JAK2, CHAC1,
SLC38A2, PMAIP1, PIF1, TMEM106B, LCN2, EGFR, EFR3A, LAMTOR4, PTTG1, MUC1, ZNF449, SAMD4A, MAMDC4, PSMB3, KIF21B, TLR3, GAS2L1, IBTK, NRCAM, CLGN, TUBB3, HIGD2A, TMEM258, MBLAC2, LAGE3,
MTFP1, GINS2, RPS26, JMJD1C, QKI, JMY, ZBTB41, PSMB1, ATAD3B, RNF182, NFATC2, MRPL27, JAG1, GDF15, SULF1, MMAB, DPM3, NRM, SLC1A4, HSPA1A, ERN1, UBL5, PDE10A, FAM76B, TMEM209,
SESN2, DNMT3B, NFE2, LMO4, TUBA4A, TCEA1, GADD45A, HSPB1, BOP1, ARHGAP5, BMF, MT2A, PTX3, S100A4, PDIK1L
